Organism: Homo sapiens
Source: Harmonizome dataset TargetScan Predicted Nonconserved microRNA Targets
Set type: microRNA
Association: target gene-microRNA associations predicted using nonconserved miRNA seed sequences
Measurement: association by computational motif search

Genes (497):
ATP6V0A2, PMEL, EME1, RBM24, GARIN5B, SCP2, SMIM7, SNRNP200, TSGA10, EPHA5, TRAT1, TOX2, XKR9, PDE7A, WASHC3, IL21R, KCNJ14, SLC17A9, RIPOR2, ADAM33, STX7, CCL11, ZNF25, SPDYA, NEBL,
GOSR2, INKA2, PNRC1, GOLGB1, ATRNL1, FAM234A, WDR3, CCDC77, ARFIP2, MBD1, CDK9, CYP1A2, SLC52A3, MX2, AMPD2, TPRX1, PER1, DNAJC5G, MAP4K5, ZNF688, ASB6, HPS4, EPX, TFF3, PAX1,
CASP2, ARSD, ANO2, CIMIP2C, DUSP16, WFS1, PKD2L1, NECTIN4, STARD3NL, NDOR1, ARHGEF19, WNT2B, C3orf62, TENT5B, TOR3A, APTX, ZNF581, RFC5, C11orf24, ORAI2, ARHGAP32, TCAF2, FBXO31, ADGRE2, ELK1,
PLEKHG4, CYB561D1, IGLON5, TBCD, ACHE, UPK3BL1, CARINH, PEX6, CHMP6, NTPCR, CCDC120, SORBS1, HERC2, ZFR2, SHB, ZMYND8, DENND2B, CCR9, B3GNT9, TAF1L, RSKR, LAMB3, FLJ22184, PLEKHF1, ADORA3,
CRX, RPL26, RPL22L1, ASXL1, IGBP1, CLEC6A, DDX31, ANKRD16, FAT2, POLA1, DIO1, ATG9B, RAPGEF3, OGDH, AIDA, SUSD2, HK2, KXD1, PCBP2, NUBPL, KHK, SLC6A12, DCAF4, PIM3, UAP1L1,
ZIC5, AIRE, CD86, FIZ1, PPP1R1A, HR, LNPK, ENY2, TCHP, MOB3C, ZNF716, ATP1A2, MAP6D1, CFAP90, CSK, RAC3, CEACAM21, GRAMD1C, C19orf53, MARF1, FLNB, CEACAM4, PLA2G2F, RASGEF1A, GNL1,
TBC1D16, ANGPT2, THUMPD2, PHYKPL, CDKN2A, PLCXD2, PHETA2, THBD, DHCR24, TNFRSF1A, CCL18, TMEM130, PLEKHA7, CYS1, C22orf46P, PMPCA, FLOT1, HSH2D, SEC23IP, CLIC6, G0S2, CHFR, BFAR, LRRC32, CYB5R5,
BET1, CASKIN2, LIN28B, SPHK2, UPF3A, CORO6, SDC3, CCL3L1, CCL3L3, EMC6, FAM110B, HINFP, WWC1, PSTPIP2, SLC30A2, ADM2, EFHD2, PRKRIP1, HOXA11, LDLR, EPB41L4A, PPME1, POLD4, TNR, CHI3L1,
NRK, PTPRS, NIPAL1, CSF1, DTWD1, ZNF829, DAPP1, OTOF, CCL3, ST6GALNAC1, TSTD2, TARBP2, ANAPC7, IFI35, GCSAM, TACR1, TOX4, CARHSP1, CDS1, KRT74, CCNL1, DIO3, DSG1, POLR2J3, FAM3A,
APEX1, CASP3, SLC39A8, UNC13C, ATXN7L1, NUP54, ZNF202, PPP3R2, FAM167A, ZSCAN22, SLC6A2, STAM2, APOOL, SDHAF1, LYRM2, TAOK2, ASB13, QTRT2, PDGFA, IRX4, GPR63, CYP4F22, MAP10, FUT9, VHL,
MED8, DGAT1, POT1, NAF1, RSAD1, TOMM5, DNAJC12, PRTG, NDST3, PNPO, ENHO, NRG2, PHF8, NUP43, POU2AF1, SFRP1, CHST11, SVOP, TRMT10B, HERC3, PADI2, C9orf72, LASP1, DKK2, DRD2,
CTAGE1, SLC35B2, TTC23, TRIB1, MAPRE2, TUFT1, NAA40, KLF6, ZBTB8B, KIF13B, ADAT2, OGFOD3, CELF3, SUFU, FILIP1, CLPB, NCAN, PAX5, ZNF322, ORC3, ZMIZ1, ZNF512B, PRKCB, HHIPL2, TINF2,
USP24, FRZB, NFATC4, RNF125, TEKT4P2, REEP5, COG5, RUNX3, LRRC58, S100P, FBXO36, COBLL1, EIF3J, SPRYD4, SLC25A27, ADD1, SENP1, LGALS16, BSDC1, ZNF322P1, NEUROD4, GPSM1, KRTAP5-9, CPLX3, CLCN4,
MCFD2, CC2D2A, GYG1, TXNRD3, SLC17A1, SERPINF2, DGCR2, UMPS, SPSB4, ZC3HAV1, SETDB1, COBL, CLDN18, HTATIP2, CENPM, MPEG1, JADE2, SERF1B, SERF1A, CALD1, CNBP, GFER, CCDC142, TK2, TULP4,
MIS12, C1QTNF7, LZTS3, TSPAN15, LRRC38, ZNF518B, CCDC174, SRR, CYB5A, SLC18A3, PCDHA9, PTPN20, SEMA4D, TRIM64, SLC1A3, TBC1D3B, TBC1D3C, CSRNP1, TBC1D3F, ZDHHC23, RFC1, CTTNBP2NL, MAGI1, FRMD4A, GJD4,
ARPC4-TTLL3, PPP1R18, TRIM64B, UNC45A, FAM120A, DENR, TMEM213, KCNJ5, OGG1, RCBTB1, CREM, MICU1, SEPHS1, TTLL3, FAM169A, ENPP5, CPSF4, GRPEL2, FBXL20, CXCL13, COPS8, KRT35, PRDM2, TOMM40L, PYGO2,
ZCCHC10, TLCD1, UBR2, PIF1, MYDGF, FBXW8, LPCAT1, B3GALT6, SNX18, CLEC4A, CTSC, SLC71A1, NT5E, CCL4L1, CCL4L2, PRR34, SLC25A45, HMGCS1, GNA14, TOB2, BRWD3, ERMN, STAM, CALHM1, CNKSR3,
BRD9, ST6GAL1, ANGEL2, DCAF4L1, ACSM6, IPO11, TM7SF3, VNN2, USP18, PPP6R3, MAN1A2, CYB5B, RUNDC1, ARHGEF40, KDM4C, TRIM7, NMT2, SHANK1, ADAMTS16, LPIN1, FGF7, LMAN2L, NPY2R, CENPH, LAMTOR1,
TBC1D4, CACTIN, TTC38, PNPT1, DAG1, ARL10, IL17RD, COLQ, HMX2, TBC1D2B, ABHD2, KIAA0513, NSDHL, CCDC191, CDH16, CLEC3A, CCDC85A, ASPN, STMN1, MGAT4A, HHLA2, SERTM1, KIAA2013, EPM2A, TPPP,
TCIM, UBALD2, CFLAR, TBC1D9B, LYSMD2, ZFYVE1, PISD, MRFAP1L1, QSOX1, RASAL2, FGF1, SLC41A3, KLHDC3, TPD52L3, TGFBRAP1, TMIE, CLDN4, PHF23, GP1BA, SYT13, IL18BP, IRAK4

Gene set: hsa-miR-3155b
microRNA 3155b. microRNAs (miRNAs) are short (20-24 nt) non-coding RNAs that are involved in post-transcriptional regulation of gene expression in multicellular organisms by affecting both the stability and translation of mRNAs. miRNAs are transcribed by RNA polymerase II as part of capped and polyadenylated primary transcripts (pri-miRNAs) that can be either protein-coding or non-coding. The primary transcript is cleaved by the Drosha ribonuclease III enzyme to produce an approximately 70-nt stem-loop precursor miRNA (pre-miRNA), which is further cleaved by the cytoplasmic Dicer ribonuclease to generate the mature miRNA and antisense miRNA star (miRNA*) products. The mature miRNA is incorporated into a RNA-induced silencing complex (RISC), which recognizes target mRNAs through imperfect base pairing with the miRNA and most commonly results in translational inhibition or destabilization of the target mRNA. The RefSeq represents the predicted microRNA stem-loop. [provided by RefSeq, Sep 2009] (NCBI Entrez Gene Database, 100628560)
Link: http://www.targetscan.org/cgi-bin/targetscan/vert_70/targetscan.cgi?mirg=hsa-miR-3155b
